Compound: PD231827
Species: Homo sapiens
Database: Probes & Drugs

Targets (6):
- IMPA1 (inositol monophosphatase 1): biochemical pActivity 4.5
- L3MBTL1 (L3MBTL histone methyl-lysine binding protein 1): biochemical pActivity 4.4
- GAA (alpha glucosidase): biochemical pActivity 6.75
- POLB (DNA polymerase beta): biochemical pActivity 4.05
- TSHR (thyroid stimulating hormone receptor): biochemical pActivity 5.4
- ALDH1A1 (aldehyde dehydrogenase 1 family member A1): biochemical pActivity 4.35
